Organism: Mus musculus
Source: Alliance of Genome Resources disease annotations
Evidence codes: IEA electronic annotation; TAS traceable author statement

Associated genes (1):
- Dnaaf3 (dynein, axonemal assembly factor 3): implicated, TAS (Dnaaf3<b2b1739Clo>) | implicated via orthology, IEA based on DNAAF3 (Hsa)

Disease: primary ciliary dyskinesia 2
A primary ciliary dyskinesia that is characterized by autosomal recessive inheritance with inner and outer dynein arm defect, otitis media, sinusitis, chronic cough, recurrent respiratory infections, and variable occurence of laterality defects and has material basis in homozygous mutation in the DNAAF3 gene on chromosome 19q13.
Identifier: DOID:0110626
Synonyms: CILD2; DNAAF3-RELATED CONDITION; primary ciliary dyskinesia 2, with or without situs inversus
Parent terms: is a primary ciliary dyskinesia
